POU3F3 (POU class 3 homeobox 3)
Homo sapiens, ChEA3 tissue library, liver

Content: genes co-expressed with the factor in samples of this tissue

Co-expressed genes (299):
POU3F2, SKOR2, FOXB2, STUM, NOVA2, ZFHX3, FEZF2, SP8, HMGB3, ZIC5, TAS2R41, RP11-424I3.1, TSPAN7, RPL18AP14, KRT19P4, ANKRD30BL, HS3ST4, CR848007.5, RP11-703P11.1, NPAS3, CPEB2, OR13C4, FOXF2, TUBBP10, GSG1L,
NPM1P11, OR13C1P, RP3-377O6.2, HIGD1AP6, RP4-808O4.2, RNFT1P2, CXXC4, NMNAT1P1, ELOA3DP, REPS2, CTD-2265D6.2, ERVW-1, NCAM2, CH17-472G23.4, NKX2-3, HOXC12, AC104772.1, ADRA1A, RP4-631H13.5, RP11-459O16.7, BRWD1P2, AC006994.1, ANKRD20A7P, RP11-118B18.3, RP11-404G16.2,
TSHR, RP11-511B23.4, RP11-312P21.2, MEX3D, RP11-427P5.2, HNRNPA1P29, CUL3, RPL7AP15, RTTN, OR13C3, MTND4P19, TRAJ58, TENM2, AC006499.1, RP11-407P18.1, CHCHD2P5, AL133247.3, OR13C9, CTD-2553L13.7, PDE4DIP, LPA, MRPL57P6, FNIP2, RP11-268G12.2, PSD3,
THUMPD3P1, AC009541.1, RPSAP72, MAP1LC3BP1, PALM2AKAP2, SLCO1B7, GAPDHP16, RP11-272L13.2, GPM6BP1, GPM6BP2, PIK3C2G, MTCYBP23, RP1-209B9.2, RASGEF1C, PIK3R1, SERBP1P6, KLF15, RP3-419C19.2, AC104651.3, RP11-275N1.3, SOX5, PPP1R11P2, VTA1P2, RP11-214O14.1, RP1-92C4.1,
SNX18P5, EXOC3, GCNT1P3, RP11-299A16.1, THAP12P7, TYRO3P, PKP4P1, AR, KRT17P8, POLR2CP1, PPP1R14BP5, ONECUT2, KCNT2, RP11-496B10.1, RP11-959F10.6, OR10AC1, CCNB1IP1P1, PTPN2P2, YBX1P3, AC006499.4, RP11-420B22.2, RP11-472F19.1, SIK3, NDUFA8P1, NPHP3-ACAD11,
RP11-925D8.1, RP11-183E9.2, RP11-317M22.1, IGSF5, EFCAB3, CR769776.3, QRSL1P1, C11orf42, FNDC9, ARL2BPP8, NFIA, SPATA31G1, RP11-702L6.1, SF3A3P1, B4GALNT2, RP11-925D8.3, ACNATP, LLNLF-18A12.1, CTD-3116E22.6, AKR1C5P, ATP8A2P2, RP11-403E24.1, COX6B1P4, INVS, RP11-297K7.1,
SNRPCP15, RP1-95L4.2, HMGB3P9, DNAJC19P1, LRRTM3, RPL17P25, AC022819.1, ST8SIA3, ARHGEF26, RP11-673D15.9, FOXO1, RPL12P36, LDLRAD4, MEGF11, HMGB3P21, CHRM5, RP11-289A15.1, CTD-2197M16.1, PHLDB2, RP1-145M24.1, CTC-287O8.1, POU5F1P5, ITPR2, MESTP1, TRAJ24,
RP11-397K18.1, SHOC1, NKAIN3, CUX2, AC002127.2, OR5AN1, CTD-2266L18.1, RNF152, NIP7P3, KIAA0825, RP11-373N22.4, APBA1, RP11-439E19.6, DUTP1, TIGD1, NEK10, PLCL1, TAS2R3, NR3C2, FABP5P15, FYTTD1P1, CAPS2, AC003989.4, TPRG1, RP11-17E4.1,
REDIC1, AC096949.1, RP11-484L7.2, SRD5A1, PURA, LPAL2, RPS4XP18, AC004022.8, TMCC1P1, CICP3, TRPM7, ZNF471, DISP2, RP4-682C21.2, MOGAT1, RP11-557J10.3, METTL25, LAP3P1, ESPNP, ZBTB16, EIF2S2P2, PRKAG3, MYCBP2, RP4-655L22.5, RP11-647O20.1,
GXYLT1P5, RP11-176H8.1, FRRS1, ZNF780A, RPL7L1P10, NANOGP4, IL1RAP, ATXN1, ATP1B1P1, SCGB2B2, RP11-809N8.6, COL25A1, AC005336.4, HSPE1P11, RP1-76C18.1, SLC22A25, CTD-2024I7.1, PGAP1, UNC80, ERVFRD-1, DNAJB3P, EGR3, RP5-836E8.1, OR4F16, OR4F29,
NBEAL1, PDZD8, CTD-2560C21.1, RYKP1, PGAM1P4, RP1-85D24.4, RP11-666F17.2, SNRPGP4, MTND5P32, CLDN20, ELOA3P, AP002962.1, RP11-767N6.2, CTD-2014N11.3, SLC1A2, PPP1R11P1, ZBTB20, RP11-15J10.8, RP11-580P21.1, STK33, CDC42EP3P1, FBXO15, SYNE1, RP11-631M21.7, SETP6,
NBPF12, HECW2, FAM151B, NPY6RP, SEC63P1, TAS2R60, KATNBL1P5, ACACB, CFAP57, RPL7P46, SLC10A5, PTPRS, DPYD, AP000350.6, GRIN3A, RP11-470B22.1, HEMK2, CYP2C19, MTND3P12, VPS13D, RNF11P2, GULOP, MON2, RALGAPA2
